Transcription factor: VSX1 (visual system homeobox 1)
Species: Homo sapiens
Database: ChEA3 tissue library, skin
Content: genes co-expressed with the factor in samples of this tissue

Co-expressed genes (300):
FAM221B, MDS2, SLC12A3, PDILT, RP11-209M4.1, KNG1, SRARP, AC016582.2, CHRNB4, CABP4, ANKRD40, VSIG1, KCNG4, BCL2L15, ANKRD62, MTCO1P14, KCP, ALDH8A1, IYD, GAPDHP72, TMEM266, STMND1, KCTD19, CFAP74, TLR10,
RSPH10B2, MINAR2, RP11-390M11.1, COA8, SPIB, ZNF835, GP2, NOTO, KIAA2012, SLC36A3, SEC14L4, CFAP97D1, LRRC36, RP11-459A10.1, RP11-169K16.8, CTD-2501B8.1, RPL7AP8, LILRA2, AC019109.1, GRM6, CYP3A43, TMPRSS11BNL, ACTG1P9, ZNF843, ST8SIA5,
ABHD1, RP11-229P13.2, MTCYBP16, RP11-566K19.12, PDE6B, HAMP, SVOP, FLT3LG, OR13I1P, ADRA1A, DMBT1L1, NYAP2, ARSG, RP1L1, NCMAP, FRMPD3, SLAMF6, ACSL6, NOS2P3, CRX, RP11-346I3.2, MEFV, TPTE2P2, SNX29P2, ATP1A4,
RPL21P111, FCRL2, AC016712.1, PRR27, RP11-153I24.5, TATDN1, PSPN, ZFR2, CTD-2521M24.4, TMEM130, RP11-407P2.1, RPS6P20, PNLIPRP1, KRT42P, AC156455.2, AP006285.1, AP006285.2, RPL5P8, MTCO1P53, SLC28A2, POLN, CTC-543D15.1, ZDHHC8BP, KCNE1, PGA3,
PRSS40A, VPS29, CTD-2547L16.3, RP11-77H9.1, CYP8B1, DYDC1, COX6B2, BEND2, FCN1, TAF1L, EEF1A1P20, EEF1GP1, STRC, RP11-497H16.7, SLC26A8, NLRP12, FMC1, Z97634.3, EEF1GP5, ANKS1B, CYP1A2, SYT5, RHBG, TLCD3B, MARCKSL1P2,
AC006335.11, C12orf60, UNGP1, NR1I3, KCNN1, SCIMP, HMGB1P39, C8orf34, ZNF90P3, TMSB4XP4, PDCD6IPP2, AL365202.1, CATSPERG, KIF6, IZUMO2, RP11-270M14.1, LGSN, FRRS1L, AL354828.2, ELOCP33, SWSAP1, IL23R, RP11-74M13.4, ZNF19, IL12RB1,
NIBAN3, ZNF385C, TCF23, CYP17A1, CDH18, RP11-480I12.9, VENTXP4, LY9, DAND5, SHC1P2, RP11-809N15.3, AC110926.4, OR51E2, MTND4P35, WDR17, IARS2P1, RPL10P5, GRK4, MTCYBP7, ALDOAP2, PDXDC2P, SV2C, MRPS17P1, RPL7P23, MYL10,
KLF2P4, GAPDHP71, ADGRD2, GRM7, YWHAQP5, TMEM105, GOLGA6L1, SIGLEC11, CMB9-22P13.1, IZUMO1, RP11-288E14.2, TMIGD2, MYT1L, ANKLE1, SLC13A5, MAST1, C2orf80, SH2D6, CLEC4C, C3orf49, OR7E94P, LYL1, RP11-1016B18.1, RP11-586D19.1, AL354828.1,
HAP1, RP11-310N16.1, ITGAE, RP11-144L1.8, FFAR4, MISO1, AL049794.1, SIGLEC8, SLA2, TVP23A, RP11-15G8.1, PDZD7, PIN4, AC009967.3, RP11-294O2.1, RP11-339B9.1, ADGRG2, ANGPT4, NAP1L6P, ANXA13, ADAMTS7P4, DNAAF6, CTC-287O8.1, ZNF713, SLIRP-OT1,
RPS6KL1, MORN3, PTMAP8, B3GNT6, MSANTD1, BNIP3P28, TBC1D27P, ACBD7, WNT9B, TERB1, RP11-124D2.7, TTC16, AC005176.2, MKRN9P, KCNA7, ITGA2B, PATE2, GABRG3, INMT, CCDC27, TRIM5, CFAP107, PRXL2C, CDH17, ONECUT3,
AKR1D1, ARHGDIG, BCL2L14, PDE4C, TMEM78, MTCO1P25, CYP20A1, SLC7A9, FLJ42102, CTCFL, ATP6V0D2, AC063976.7, GIPR, RPL7P48, ZNF674, AOX2P, SCN11A, RP11-169L17.3, RP11-804M7.1, MT1B, AC105339.1, TBXA2R, SLC30A2, RPL23P11, RHEX,
OSER1, RP11-231P20.6, DPYSL2, DYNLL1P7, AARD, CCNB3P1, IAPP, ADAM29, FBXW12, POU5F1B, ZNF684, MT1L, RPL5P11, CACNG8, TMEM191C, RSPH10B, PLA2G2C, PTGES3L, RPS26P43, RP11-234B24.6, NPFFR2, RPL37P4, ZBP1, CCDC62, SEPTIN2P1
